rhombomere 5
Mus musculus, Alliance of Genome Resources curated wild-type expression

Identifier: EMAPA:16305
Parent terms: is a rhombomere; part of myelencephalon
Child terms with annotated genes: rhombomere 5 floor plate (1); rhombomere 5 neural fold (4); rhombomere 5 lateral wall (2); rhombomere 5 roof plate (2)
Aspect: anatomical structure

Genes expressed here (85):
- Isl1 (ISL1 transcription factor, LIM/homeodomain): (TS17, immunohistochemistry) PMID:17026983
- Lmo1 (LIM domain only 1): (TS16, RNA in situ) PMID:17676642; (TS17, RNA in situ) PMID:17676642; 1 more
- Tbx20 (T-box 20): (TS15, RNA in situ) PMID:33322598; (TS17, RNA in situ) PMID:11118890; 1 more
- Tcf7l2 (transcription factor 7 like 2, T cell specific, HMG box): (TS14, RNA in situ) PMID:12361972; (TS13, RNA in situ) PMID:9784592
- Olfml3 (olfactomedin-like 3): (TS13, knock-in reporter) PMID:16172977; (TS15, knock-in reporter) PMID:16172977
- Bhlhe40 (basic helix-loop-helix family, member e40): (TS15, RNA in situ) PMID:11741941; (TS15, RNA in situ) PMID:19208226
- Crabp1 (cellular retinoic acid binding protein I): (TS14, immunohistochemistry) PMID:1351399; (TS14, immunohistochemistry) PMID:1842359; 14 more
- Nr2f6 (nuclear receptor subfamily 2, group F, member 6): (TS15, RNA in situ) PMID:19208226
- Gbx1 (gastrulation brain homeobox 1): (TS15, RNA in situ) PMID:14745958; (TS13, RNA in situ) PMID:14745958
- Dab2 (disabled 2, mitogen-responsive phosphoprotein): (TS15, immunohistochemistry) PMID:18680569; (TS14, immunohistochemistry) PMID:18680569
- Sema3f (sema domain, immunoglobulin domain (Ig), short basic domain, secreted, (semaphorin) 3F): (TS14, RNA in situ) PMID:17443771; (TS15, RNA in situ) PMID:17443771
- Hoxb3os (homeobox B3 and homeobox B2, opposite strand): (TS15, RNA in situ) PMID:8967950
- Cited2 (Cbp/p300-interacting transactivator, with Glu/Asp-rich carboxy-terminal domain, 2): (TS15, knock-in reporter) PMID:15750185
- Irx3 (Iroquois related homeobox 3): (TS17, immunohistochemistry) PMID:17026983
- Ephb3 (Eph receptor B3): (TS14, RNA in situ) PMID:7947319; (TS13, RNA in situ) PMID:7947319
- Epha4 (Eph receptor A4): (TS13, RNA in situ) PMID:9187150; (TS13, RNA in situ) PMID:8808709; 15 more
- Hoxd3 (homeobox D3): (TS15, RNA in situ) PMID:10373014; (TS15, RNA in situ) PMID:7710686
- Mrtfb (myocardin related transcription factor B): (TS13, knock-in reporter) PMID:15951419
- Pou3f1 (POU domain, class 3, transcription factor 1): (TS14, immunohistochemistry) PMID:8652411
- Hoxa3 (homeobox A3): (TS13, RNA in situ) PMID:7912569; (TS15, RNA in situ) PMID:11880356; 5 more
- Dll3 (delta like canonical Notch ligand 3): (TS15, RNA in situ) PMID:11118901; (TS18, RNA in situ) PMID:11118901; 2 more
- Egr2 (early growth response 2): (TS13, RNA in situ) PMID:23824574; (TS13, RNA in situ) PMID:10654606; 86 more
- Fgf10 (fibroblast growth factor 10): (TS13, RNA in situ) PMID:14623822; (TS14, RNA in situ) PMID:14623822
- Panx1 (pannexin 1): (TS17, RNA in situ) PMID:26453396
- Pax6 (paired box 6): (TS15, RNA in situ) PMID:9169845; (TS13, RNA in situ) PMID:14732405
- Erbb4 (erb-b2 receptor tyrosine kinase 4): (TS16, RNA in situ) PMID:10588865; (TS14, RNA in situ) PMID:10588865; 3 more
- Epha2 (Eph receptor A2): (TS13, RNA in situ) PMID:7947319
- Neurod4 (neurogenic differentiation 4): (TS17, RNA in situ) PMID:14522873
- Rbp1 (retinol binding protein 1, cellular): (TS14, RNA in situ) PMID:1849812
- Isl2 (insulin related protein 2 (islet 2)): (TS17, immunohistochemistry) PMID:17026983
- Nkx6-3 (NK6 homeobox 3): (TS17, RNA in situ) PMID:18586225
- Fhod3 (formin homology 2 domain containing 3): (TS13, knock-in reporter) PMID:30573686; (TS15, knock-in reporter) PMID:30573686
- Msx2 (msh homeobox 2): (TS15, RNA in situ) PMID:18849531; (TS15, RNA in situ) PMID:11807043
- Phox2b (paired-like homeobox 2b): (TS16, RNA in situ) PMID:10395784; (TS15, RNA in situ) PMID:16628617; 4 more
- Hoxa2 (homeobox A2): (TS15, RNA in situ) PMID:16651541; (TS15, RNA in situ) PMID:9806922; 7 more
- Kcna1 (potassium voltage-gated channel, shaker-related subfamily, member 1): (TS15, RNA in situ) PMID:19208226; (TS15, immunohistochemistry) PMID:9671659
- Fgf3 (fibroblast growth factor 3): (TS15, RNA in situ) PMID:12810586; (TS13, RNA in situ) PMID:16452098; 10 more
- Msx1 (msh homeobox 1): (TS15, knock-in reporter) PMID:9256350
- Pax3 (paired box 3): (TS15, RNA in situ) PMID:11807043
- Tmem35a (transmembrane protein 35A): (TS15, RNA in situ) PMID:19208226
- Sox3 (SRY (sex determining region Y)-box 3): (TS14, RNA in situ) PMID:10446282
- Phox2a (paired-like homeobox 2a): (TS17, RNA in situ) PMID:7910552
- Ring1 (ring finger protein 1): (TS15, RNA in situ) PMID:9312051
- Pdgfra (platelet derived growth factor receptor, alpha polypeptide): (TS17, RNA in situ) PMID:9763477
- Mafb (MAF bZIP transcription factor B): (TS14, immunohistochemistry) PMID:21098558; (TS13, RNA in situ) PMID:21098558; 20 more
- Dbx1 (developing brain homeobox 1): (TS17, RNA in situ) PMID:17026983
- Col5a1 (collagen, type V, alpha 1): (TS15, RNA in situ) PMID:19208226
- Hoxb3 (homeobox B3): (TS17, RNA in situ) PMID:9367423; (TS17, RNA in situ) PMID:20515659; 11 more
- Daam2 (dishevelled associated activator of morphogenesis 2): (TS14, RNA in situ) PMID:15533824; (TS15, RNA in situ) PMID:15533824
- Epha7 (Eph receptor A7): (TS13, RNA in situ) PMID:8541219; (TS13, RNA in situ) PMID:8806819; 5 more
- Nnat (neuronatin): (TS14, RNA in situ) PMID:7556909; (TS15, RNA in situ) PMID:7556909
- Olig2 (oligodendrocyte transcription factor 2): (TS17, RNA in situ) PMID:17026983; (TS17, immunohistochemistry) PMID:17026983
- Lfng (LFNG O-fucosylpeptide 3-beta-N-acetylglucosaminyltransferase): (TS13, RNA in situ) PMID:9187150
- Nedd9 (neural precursor cell expressed, developmentally down-regulated gene 9): (TS13, RNA in situ) PMID:25120220
- Gjb3 (gap junction protein, beta 3): (TS14, RNA in situ) PMID:27747433; (TS13, RNA in situ) PMID:27747433; 2 more
- Crabp2 (cellular retinoic acid binding protein II): (TS14, RNA in situ) PMID:8075432; (TS13, RNA in situ) PMID:1333403; 1 more
- Tubb3 (tubulin, beta 3 class III): (TS15, immunohistochemistry) PMID:8906497
- Nkx6-1 (NK6 homeobox 1): (TS17, RNA in situ) PMID:17026983
- Fam117a (family with sequence similarity 117, member A): (TS15, RNA in situ) PMID:19208226
- Ephb2 (Eph receptor B2): (TS13, RNA in situ) PMID:7947319; (TS14, RNA in situ) PMID:7947319; 1 more
- Jun (Jun proto-oncogene, AP-1 transcription factor subunit): (TS13, RNA in situ) PMID:12798298
- Sox1 (SRY (sex determining region Y)-box 1): (TS13, RNA in situ) PMID:10446282; (TS14, RNA in situ) PMID:10446282
- Dmbx1 (diencephalon/mesencephalon homeobox 1): (TS18, RNA in situ) PMID:12111214
- Ccnd2 (cyclin D2): (TS15, RNA in situ) PMID:9603423; (TS13, RNA in situ) PMID:9603423
- Nkx2-2 (NK2 homeobox 2): (TS17, immunohistochemistry) PMID:17026983
- Mnx1 (motor neuron and pancreas homeobox 1): (TS17, immunohistochemistry) PMID:21219475
- Pax2 (paired box 2): (TS17, immunohistochemistry) PMID:17026983
- Zfp503 (zinc finger protein 503): (TS17, RNA in situ) PMID:21945624; (TS13, RNA in situ) PMID:21945624; 3 more
- Scube2 (signal peptide, CUB domain, EGF-like 2): (TS16, RNA in situ) PMID:11287194; (TS15, RNA in situ) PMID:11287194; 1 more
- Celsr2 (cadherin, EGF LAG seven-pass G-type receptor 2): (TS15, RNA in situ) PMID:11677057
- Hoxb2 (homeobox B2): (TS14, RNA in situ) PMID:8224839; (TS14, RNA in situ) PMID:8895582; 9 more
- Ebf1 (early B cell factor 1): (TS15, RNA in situ) PMID:9389446; (TS16, RNA in situ) PMID:9389446
- Mfng (MFNG O-fucosylpeptide 3-beta-N-acetylglucosaminyltransferase): (TS14, RNA in situ) PMID:9187150
- Msx3 (msh homeobox 3): (TS17, RNA in situ) PMID:8861099
- Celsr1 (cadherin, EGF LAG seven-pass G-type receptor 1): (TS14, RNA in situ) PMID:9858697; (TS15, RNA in situ) PMID:11677057; 1 more
- Cyp26b1 (cytochrome P450, family 26, subfamily b, polypeptide 1): (TS13, RNA in situ) PMID:11520679; (TS16, RNA in situ) PMID:11520679; 4 more
- Nab2 (Ngfi-A binding protein 2): (TS15, RNA in situ) PMID:10654606; (TS14, RNA in situ) PMID:10654606; 1 more
- Sfrp2 (secreted frizzled-related protein 2): (TS13, RNA in situ) PMID:9739103
- Cdh4 (cadherin 4): (TS13, RNA in situ) PMID:10477297
- Zfp703 (zinc finger protein 703): (TS15, RNA in situ) PMID:27090637; (TS13, RNA in situ) PMID:27090637
- Zeb1 (zinc finger E-box binding homeobox 1): (TS13, knock-in reporter) PMID:16598713; (TS15, knock-in reporter) PMID:42121129
- Jag1 (jagged 1): (TS13, RNA in situ) PMID:9108364
- Eya3 (EYA transcriptional coactivator and phosphatase 3): (TS17, RNA in situ) PMID:9006082
- Nab1 (Ngfi-A binding protein 1): (TS13, RNA in situ) PMID:10654606; (TS14, RNA in situ) PMID:10654606; 1 more
- Ccnd1 (cyclin D1): (TS13, RNA in situ) PMID:9603423; (TS15, RNA in situ) PMID:9603423

Further genes annotated to more specific terms (2):
- Olfm1 (olfactomedin 1)
- Hoxb1 (homeobox B1)
